Organism: Gallus gallus
Source: Gene Ontology annotations
Aspect: biological process
Evidence codes: IEA electronic annotation

Genes annotated directly (2):
- FOXE1 (forkhead box E1 (thyroid transcription factor 2)): involved in, IEA
- SOX11 (SRY-box 11): involved in, IEA

GO term: hard palate development
The biological process whose specific outcome is the progression of the hard palate from an initial condition to its mature state. This process begins with the formation of the structure and ends with the mature structure, whatever form that may be including its natural destruction. The hard palate is the anterior portion of the palate consisting of bone and mucous membranes.
Identifier: GO:0060022
Synonyms: palatum durum development
Parent terms: is a animal gross anatomical part developmental process; part of secondary palate development
